Organism: Drosophila melanogaster
Source: Gene Ontology annotations
Aspect: molecular function
Evidence codes: IBA biological aspect of ancestor; IDA direct assay; IEA electronic annotation; IMP mutant phenotype; ISS sequence or structural similarity; TAS traceable author statement

Genes annotated directly (7):
- Fdh: enables, IDA PMID:8197167; IEA; IBA
- CG4842 (uncharacterized protein): enables, IEA; ISS
- CG18814 (uncharacterized protein): enables, IEA; ISS
- scu (scully): enables, IEA
- Adh: enables, IDA; IDA PMID:10471707; IDA PMID:109448; IMP PMID:12972637; 3 more
- Fbp2 (Fat body protein 2): enables, IEA
- T3dh: enables, IEA; IBA

Shown not to apply (1):
- Adhr (Adh-related): enables, TAS PMID:8170369

Further genes annotated to more specific terms (6):
CG15629, CG9265, Sodh1, Pdh, Sodh2, rdhB

GO term: alcohol dehydrogenase (NAD+) activity
Catalysis of the reaction: an alcohol + NAD+ = an aldehyde or ketone + NADH + H+.
Identifier: GO:0004022
Synonyms: aldo-keto reductase (NAD) activity
Parent terms: is a alcohol dehydrogenase [NAD(P)+] activity
Child terms with annotated genes: L-iditol 2-dehydrogenase (NAD+) activity (2); octanol dehydrogenase (NAD+) activity (1); all-trans-retinol dehydrogenase (NAD+) activity (4)
